Disease: primary ovarian insufficiency 5
Species: Homo sapiens
Database: Rat Genome Database disease ontology annotations
Description: A primary ovarian insufficiency that has material basis in heterozygous mutation in the NOBOX gene on chromosome 7q35.
Identifier: DOID:0080862
Synonyms: NOBOX-RELATED CONDITION; POF5; premature ovarian failure 5
Parent terms: is a autosomal dominant disease; is a primary ovarian insufficiency
Evidence codes: EXP inferred from experiment; IAGP association of genotype and phenotype

Genes annotated directly (1):
- NOBOX (NOBOX oogenesis homeobox): EXP from CTD; IAGP from ClinVar; IAGP from OMIM; 5 more
